# H3K9ac CD14-positive monocyte hg19

Organism: Homo sapiens
Source: Enrichr library ENCODE Histone Modifications 2015
Set type: genes marked by a histone modification in a cell type, from ChIP-seq
Resource: http://genome.ucsc.edu/ENCODE/downloads.html

Genes (2000):
EPHA3 MIR20A EDAR LRIF1 GFOD2 ASIC1 UXT GPATCH11 RSPRY1 UGT3A2 TTC27 TTPAL SMAD7 ELAPOR1 EIF2AK2 LRWD1 HDAC1 MYORG PTPN23 LOC728739 LOC100505894 NUP188 SREBF1 ZNF70 RBM34
SACK1H PEX11A DIPK1A WDSUB1 FGF14-IT1 KLC1 INPP5J USP51 RHOT1 SPC25 RMDN3 C8orf48 NXT1 TAX1BP3 ACVRL1 WDR81 IL10RB ATP1A1-AS1 TMEM116 ANKRD34A NOXA1 PLCG1 PPP5C MPHOSPH6 CHCHD1
ZNF426 IL17RD PLEKHM3 ERBB3 ACAD8 ZNF696 HARS2 ABHD12B SUZ12P1 NOL8 PMPCA LOC100507246 ABCG2 PGAM5 DAPK2 RAD9A DPH5 SEC24C LOC100288974 SCML4 RPH3AL TMEM45B CLIP3 LSM14B C19orf33
PWP1 PFDN2 GSS LOC100505715 GNAT1 RUSF1 ZNF408 LRRC36 DNAJA1 BAIAP2 PDCL3 DTWD2 CHERP BTD PHPT1 UGDH DRC1 PAQR3 PSMD5 RPF2 MYO9A RBM4B MIR1181 NPDC1 LINS1
ZC3H12C ZNF260 LOC100289341 NAA60 OXLD1 ZNF487 LOC100133612 ZBTB35 CYP4V2 ANKRD18DP LOC100009676 SRP54 MRPL2 ADAM29 KCTD2 PRTFDC1 UBL5 TMEM33 PLCXD1 GOLM2 LOC100131347 ULK3 CDK8 PPP6R2 FIGNL1
WFIKKN1 TCF3 RHBDF1 ERCC6L DLGAP5 ENPP5 LOC100652791 SESN3 SYT6 LOC729234 IFITM1 NDOR1 SRRM1 SMYD4 BACE2 RAET1G GSTM2 PGC EEF1G LOC100505702 MGAT4A MIR621 NDUFA3 ABL2 FKRP
SUGP2 GTSE1-DT TTLL11 POLK UBL7 UBXN8 NRP2 LOC401588 DEAF1 MFAP3 CHMP1A RRP15 PSMB3 GGCT KCMF1 TAF6L LOC100132273 CFL1P1 LOC728819 SKP2 OFD1 GSDMD SMIM20 COPS7B TMEM37
ARID4B OGFOD3 TMEM60 LAT ADM2 LPCAT3 ZBED8L USP53 INTS12 EXOSC1 ANKRD26 CPSF2 DPY19L2P2 LOC144481 VRK3 LRIG1 ARID4A LPCAT4 RASA2 NFS1 AP1S2 PDGFRB UQCRC2 AOX1 LOC284751
SLC35A3 ST7-OT4 ERBB2 CPAP MAP4K3 LCLAT1 RUNDC3B H2AC14 ATP23 SASS6 ZNF101 ZRANB3 TMEM230 PALD1 ATG9A UPF3B PGAP1 COPG2 LOC283922 TRIP11 CCNG1 RBX1 CABYR TRMT61A PHTF1
TSEN2 TUBB4B PARP16 NANP LOC643733 PRC1 IFFO2 DNAJC30 MAP2K6 UPK3A SPIB UQCRQ CADM1 ATG4C NOM1 TRAIP VPS26C POLR3F RPUSD1 LOC100128822 TSC2 CGGBP1 LRRC46 SIRPG ACP1
FAM229B NIPSNAP3B PON3 SYF2 BPNT1 STK36 WDR31 PDHA1 RPS6KB1 APH1B KATNAL1 CROCC ARF4 MPV17 MRPL1 MTHFSD TMEM117 ZNF420 FADS2 SGF29 CXCL5 HES6 RPLP2 MRPL39 WDFY3
GBP1P1 PAK6-AS1 GPM6A ZNF271P SFXN4 ZFYVE9 FAXDC2 SAXO6 MYNN SUPT3H SAYSD1 EXOSC7 SNX22 RAB11B MIR4479 MTERF1 EPX ZNF112 MRPL28 FHIT RNGTT LRRC34 SLC41A1 OXER1 COA4
TMEM234 KIF4A SLC68A1 SPR ZNF789 B3GAT3 MRPL47 TNRC6B GLYCTK ECI1 KYAT3 ZFP37 RTKN2 SAP30BP PPP1R3D SMUG1 PTPN21 MCM3AP-AS1 EMSY FAAP24 PAH WDR27 NFYA RASSF6 MRM3
ABCC5 PORCN SPATA31G1 PEX3 MIR1538 CNP BLM TSPYL4 RAB11FIP2 DELE1 RPUSD4 LOC100287482 DYNC2I2 ZNF71 MRPL10 TTC28-AS1 PRPF4 NDUFS3 NDUFA6 PLA2G15 SDF2 SP100 AVL9 RAN LYSET
TIRAP ZNF658 CIP2A ZNF837 FGGY COPS2 TTF1 NDUFB5 LOC100287314 LOC100506451 BLOC1S3 ERICH1 MELK NUDT18 THAP4 SPATS1 CARMIL2 AFG3L1P FUBP1 BCL2L14 GTF2I OLFML2A MCOLN2 ATRIP RASSF7
ANTKMT POP5 KAT2A ATP8B4 MMACHC NSA2 ZBTB45 THEM6 RNF217-AS1 TRAK2 COA1 RHOJ ARFIP1 SRPX SNX24 ZNF843 ORC2 HYAL2 MIR330 CPNE8 TMEM134 SLC66A1 ARMC9 NEURL2 LOC729678
ACE FHOD3 AQP11 BCO1 RBM18 SUPT6H ZNF528 PHKA1 PFKFB2 DOLK CXCL1 CA2 LOC729852 SPTLC3 DDIT4L R3HDM4 ZG16B RWDD2A P2RX5 ARMC1 FAM156A PLOD1 ZBTB6 ING2 ESCO2
TTC29 SWI5 MTIF2 RABGEF1 IFI6 TDP2 SHC4 USP45 BRD10 MLNR NIPBL PARK7 LOC100131047 MLLT10 MAPK9 TOP2B CENATAC CFAP44 C7orf57 COL6A2 USH1G HP1BP3 THRB RAB19 PAXX
PIF1 SPICE1 CA3 C1GALT1C1 RPAP2 RETN POLE4 HSPE1 ZNF132 MPST TAF2 PLA2R1 LOC100507086 TUBG1 PRH1-PRR4 RBBP7 CCDC13 TMEM252 SMC5 MED7 CIMAP1C LOC494558 TTLL5 FAM53A NPC2
CNOT9 C21orf58 MRNIP NEURL1 SLC16A2 CECR7 PAIP2B MRPL55 CKAP2 SEPTIN9 RNMT PATJ POP1 LOC439994 SLC25A11 WDR54 ACBD7 SPC24 ICA1L LOC100287216 CLYBL DNAAF9 TSEN34 NOP53 ZNF619
MDH1 MOGAT1 DHX35 ACY1 LOC646278 PGM5 FAHD2A PIKFYVE SMYD2 WDR3 DPY19L1 CHCHD5 SMTN C4orf46 KCTD11 LOC100507299 GP2 PLCXD2 ZNF57 CD22 NUFIP1 SAMD12 ZNF81 CDC6 MOCOS
CIMAP3 LINC00526 PREPL XRCC2 ELMOD3 TBCE ALKBH6 TAF5L OTUD7B BRIP1 MICU3 TPM3 LOC155060 LOC284648 PGGHG GNLY MRPL14 SV2A PILRB ZNF77 F9 PPDPF ENHO DCTD LOC440434
SIPA1L3 CEP83 HTR7 FAM91A1 LOC400657 MIR3178 ZNF143 FBXO45 HAR1B ARHGEF28 NIT1 H1-1 GEMIN8 LSM7 CZIB LOC401980 RTN4RL2 CDKN2AIP MOSPD2 DICER1 RBM42 GSTM5 POLQ TEF COCH
ASPSCR1 INO80 CAMLG ERAL1 LOC642852 MRPL45P2 CD2BP2 OR8G2P EEF1B2 MRPL20 LOC100507053 DNAJA3 TEC TM9SF3 STIP1 MPZL3 SEPTIN7P9 PLS1 STEAP4 MSMO1 PAPSS1 POLA1 EXOC5 ZFP41 MIR4278
ELL3 ZC3H18 DHX57 DIRAS2 MAN2C1 GPX8 FAM149B1 IRX5 CDHR4 JKAMP GRIPAP1 SNAPC1 PITPNC1 HNRNPA2B1 CDC37 INTS4 OCLN GLB1L2 DDX50 KPTN GLOD4 MSX2P1 SDHAP3 TCEANC METTL26
PIGA NSMCE1 GCSH LINC00482 TMEM80 SPINK2 HNRNPA1 SNORD57 SMIM10 SGTB PRCP HACL1 OTUD6B FHIP1B POLR2J3 ZNF14 GCLM MCCC2 DUT TMX2-CTNND1 HNRNPA3 MRPS15 RNF187 DARS2 CAND2
CERK ISOC1 ARL4D NADSYN1 ZXDA ANKLE2 KANK1 CHPT1 RCHY1 CDCA4 BICC1 RBM26 USE1 SFRP4 LOC338651 CCDC107 KNOP1 GPR135 STRADB FAN1 SETD6 ABAT TRPM4 ZNF292 TOM1L1
PLEKHH1 DISP1 SLF1 LYRM2 KBTBD4 DNAJC10 ARFGEF1 PCYT1A HDHD2 LRRC1 PTPN14 NQO2 COMMD3 TMEM175 MRPS21 ELP4 USP5 BMP6 HARS1 ATP5MC1 MT1X SLC10A3 SLC6A4 YAE1 CLU
AMOTL2 CUTC CD9 PRR16 F2R GPR176 LOC646214 RWDD1 TYW5 PRKRIP1 PSMD7 HPCAL4 ZNF791 CYP2U1 KHDC4 ZNF684 SRM OCRL ZNF784 LOC645431 EMG1 APAF1 SPATA18 TBC1D8B DNAJC9
ASXL1 ALG2 B3GNT3 CABCOCO1 HECTD4 TLCD2 HILPDA GIN1 ARHGEF39 WBP2 NEK5 LINC00102 GNL3 YIPF3 SNAI1 SCLY MRPS27 MMS22L SCMH1 LOC92249 TMEM101 ABCB6 SLC26A6 SLC45A3 CCDC136
GPR150 CALCOCO1 GLMN PPCS PIK3R5 GOLIM4 NAPEPLD SLC25A12 UBR1 CREBBP DDX12P CYB561D2 ILK VAMP1 ZNF623 LOC100506585 PABIR1 TBC1D4 NUCLEOLIN LOC401052 DTWD1 TRAPPC13 RUSC1 GYG1 PURB
NPEPL1 PEX11B AREL1 MT1F COMMD6 RHCG C19orf25 RNLS ANKDD1A JMJD6 RTTN GDAP2 ZHX2 ZKSCAN4 C6orf52 PPP2R3B BCAS3 DCAF16 RPL28 PPME1 TNKS2 FBN2 BTBD10 GOT1 PFDN1
UBR4 CHDH H3C13 MRPS14 NKX2-3 RAB3IL1 TIMM9 ZNF629 SLC25A24 ZC3H3 DSN1 TMEM205 CCDC157 RPP25L LOC100130522 ZNF613 SMARCE1 SLEAR KIAA0586 PRAF2 HELQ ZNF559-ZNF177 TTLL7 STAG3L4 TRIAP1
CEP162 JMJD4 CFD LETMD1 ZDHHC3 TMED1 TMEM68 VPS54 VCF1 RPL4 ADD1 AP5M1 RERE CYB561A3 TDG POLG2 CCDC82 TPGS1 PRPH2 MAN1B1 GIPC2 CDK19 PDE3A SEPTIN10 BPHL
GID4 USP43 EXTL3 ZNF286B CLDN1 PRDX6 TMC6 CLIP4 CENPH CFAP95 LOC254128 IGFBP6 NUF2 MIR9-1 MDH2 SELENOM GAD1 PDZK1IP1 PPOX LOC100505687 ERCC6L2 DNAH7 VLDLR ZNF674 CSTPP1
TICAM2 MAK16 EFCAB7 MIR4466 RBM4 LOC646626 LOC728752 HENMT1 PPP2R5B KIF20B LOC100507589 ZNF564 USP9X BOC TXNL4A POLR1C ALOXE3 DEDD HSPA6 JMJD7-PLA2G4B GLI4 MRPL9 OSR2 MIR3652 GRHPR
CNKSR2 NCK1 DNAJC19 HTRA4 SMURF1 CASTOR3P UFSP1 SLCO3A1 KLHL17 LOC729013 LOC100125556 B3GALT2 PEX26 PGAM1 ZNF830 CSTF2T CEP43 DYNLRB2 JMJD7 IFT172 C14orf93 CFAP20DC GTF3C2 CFAP251 SUPT5H
CASP8AP2 FMC1 TMEM208 POLR2J4 DNAJC27 ZNF397 TMEM147 NAV3 AP3M1 ARMH4 NDUFAF5 TMEM185B CRELD2 BIRC3 ERO1A CFAP58 SNORD55 TMEM8B ZNF165 TWSG1 MKI67 H2BC14 NKAPL LIMK2 RFT1
FAM86C1P MGC16275 CDK11A RPS21 GUCY2D PRELID2 MYBPH RCE1 GARIN5A USP20 RUNX2 CBX2 MCMDC2 FPR2 PIAS4 CD320 TYK2 CEP68 IDNK LOC158572 ERG28 ACTRT3 ZNF286A TRAM2 LARS1
ATG10 BST2 RNASE2 TMEM106B OPLAH EIF3I ARC GOLT1A EXOSC2 DNAAF5 MEAK7 XTBD1 LGALS2 SLC25A45 SLC27A3 TTC38 NLN TM7SF3 SLC16A13 SKA1 NUP107 NMT1 TMCO4 SRPX2 TFAM
SUOX RFWD3 ZNF24 ZNF223 ARFGEF2 RHPN1 PPP4C PRR15 CCT6A TOMM6 GOLPH3L IKZF3 RNPS1 CCNT2 RPSA2 TAF1A SH3PXD2B RUNX3 RRP8 CMKLR1 PTK2 GAS2L1 PPP1R14A CUEDC1 ERP29
SSH3 CCT7 TSLIG2 MPPE1 MIR4729 KIRREL2 IFT52 SLC2A13 SYNJ2 FSCN1 LARS2 SUMO1P1 ZNF470 RFNG ARL5B TMTC3 LAMC1 CYB5A ANKRD52 MCRS1 CFAP69 LOC100288428 KATNIP ODAD3 GALNT11
LINC01530 CNDP1 SPATA7 MMP7 TNFSF15 PSMD13 LLGL2 PNMA2 ZNF189 ACSS3 ZNF347 POM121 GJC3 LOC152225 ZSWIM6 FAM167A MED1 SLC35A2 B9D2 LOC728613 GAB1 APIP FRG1BP FAM227B NUCB2
HINT2 ATPAF2 DDX10 PLAAT5 RWDD3 LOC148413 LOC645434 PSMC4 CFAP92 URB1-DT AHCYL2 PRORSD1P NLRC3 E2F7 ZC3HAV1L ZNF33B RPAP1 C18ORF21 RPS6KA6 ZNF174 MANSC1 STYXL1 H3C12 SNF8 SNORD81
ZNF214 EEIG2 ZNF440 OAS3 MSS51 STOML2 LOC439949 TMPRSS11D UTP25 DMAC2L BTBD6 KMT2E-AS1 ZNF460 STIL HPN MPP3 EHMT1 GOLGA3 PARP14 LLPH OSTM1 F3 PSMC5 AP3B1 CTNS
COMMD3-BMI1 ACOT8 HNRNPH2 PGM2L1 IL17RE SMIM26 TRIM45 LRRC27 C12orf56 SNORA13 TSNARE1 DYRK3 P2RX5-TAX1BP3 UTP14A RETREG1 NSMCE3 ADAT2 KIAA0319L NBR2 ERCC8 ATP6V1D DIAPH3 CA11 SHOC2 PLLP
KLHL26 KLC4 HEATR1 PRRT4 SLC6A9 TIMMDC1 CHKA S1PR3 IKBKB SGSM1 RORB TNRC6A MVK DDX19A ELK1 HSCB ZBTB47 LOC401431 TOP3A IL27 FBXW9 LOC400891 PRKCA HPS5 RSAD2
IQGAP3 ZNF546 SH3BP1 TMEM204 PRPF6 DPY30 BAIAP2L1 SYT17 LOC100272217 IL3 COPG1 ANXA4 ZSCAN12 DLG5 MGAT5B TIGAR WWC2-AS2 ASCC2 ERCC6 LOC100652768 TGIF1 ARFGEF3 CHLSN PIGG TMEM67
ARFGAP2 ROPN1L ACBD4 AGL CLPSL2 GBX1 AASDH ESPL1 MBNL1-AS1 DNAH6 LMOD1 ACY3 PITHD1 SUV39H2 SEC24A MIR718 LRRC8B FMO4 MIB1 DRC5 LOC100507156 HJURP AGO3 SYVN1 ARIH2
GTPBP10 SRXN1 LOC283481 H2BC21 BRAP NFE2L3 C19orf48P CGN CNOT12 RIOK1 FLNA ST6GALNAC3 BYSL NOL7 NDUFA13 SUCO GATC RASA1 IK GOLT1B CIPC ZNF561 ATRX BLVRB MIR660
DCAF1 ZNF7 ADCY4 PRR34 ZNF764 LOC391322 DHRS4 NUDT17 RABEPK CPEB1 TMEM243 CCDC63 CCNB1IP1 HTR2A RTL10 LY6S-AS1 M6PR ZNF598 LRPPRC GPS2 XRCC1 ZNF8 MTOR OR2L13 ALG14
NUDT21 TPD52L1 SPTAN1 PELI2 LOXL1 LOC100507389 KIF1B NDUFAF2 NUP133 THOC5 LAMB2 EMD RUVBL1 CCDC149 RIMS3 ILF2 UBE2R2 LOC644936 MVB12A BTAF1 GMDS FOS GEN1 DCAF17 CCDC181
CREBL2 SEC61B SIGMAR1 LGALSL RAPH1 NOP56 RABL2A CKAP2L TOP6BL SSX2IP THBD MIR423 PERP THAP6 NXF1 NDUFB3 PDK3 TEPSIN MTG2 SNRNP200 PSME3 COQ10B BNC2 MIR4783 ZNF518B
SH3D19 ANKRD63 NCAM2 KIAA1143 ZNF367 ABCC4 DPP4 WWC2 TLE3 ANKRD31 KIF15 RTL8B SPART STK11IP ASF1A ARMC3 HOXD10 GOLGA1 NOP14 SPRYD7 GPRASP3 CTHRC1 WDR45 TPH2 RASSF5
CLPTM1L WDR48 SLC9C1 FAM3A DDX42 BCAR3 RPP40 GFER C8orf33 ZFP30 SCYL2 MED31 NPR3 NOL10 ACO2 POP4 IDH3B PLD4 YIPF1 OXSM PPP2R3C CD79B P2RY2 TUBGCP6 LINC02915
PEX13 TMPRSS12 RPS16 NVL MAD2L1BP ANK2 CHI3L1 CCNO SPMIP4 VCPKMT ABHD14B PLD3 SEC61A2 HEATR5B CAMKMT DNAJB2 MCOLN3 SEMA6B DSCAML1 SDR39U1 CDK11B SNORA21 SELENOP ATAD1 ADA2
GLA RASL11B TCP1 COL25A1 QPRT ABT1 LOC442497 PGBD1 SLC52A3 TMEM161B TDRD10 LINC00028 GID8 CIMIP6 ATP5F1E GPR155 ZNF354C WARS2 DNAJC27-AS1 SH2B1 VGLL4 ZNF777 CCT6A2P MAP3K7CL CDIN1
IL12RB1 BMP2 H2BC5 STARD4 PALB2 ARL6IP6 TECPR1 SP140 ZNF630 ASAP3 IQCN CCDC24 PCSK4 RPL7A ZNF252P-AS1 SRRT GNB1L RITA1 TMX2 NUP88 MYBBP1A TMEM107 PRDX5 TBC1D24 FAM168A
ZNF660 EGLN2 BLNK CXCR3 MRPL37 HEXA AASDHPPT U2AF1L4 HSPA4L FAM114A2 KREMEN2 RNF32-DT TAB2 CISD3 ELMO2 RBPMS2 DMXL1 MIS18A HAGHL EDEM1 DDO MSANTD4 TOMM40 DKK4 SAMM50
MOAP1 GHRL TAF10 PXYLP1 VPS50 PTGS2 ACOX1 CLTCL1 PTCD2 AKT1 THRAP3 RSPH9 SLC26A2 ARMC6 CTTN LOC100288846 PEA15 NDUFS1 CCNA1 TMSB15B CTSW LOC339290 QSER1 PLK2 RTL8C
LCA5 SERPINE3 AIFM3 PIGX BCKDHA UCHL5 GM2A SLC35E2B MEIOB SMO CCDC163 CDK2AP1 TK1 EVC EEF1AKMT2 LOC100130581 RANGAP1 KLF12 GRAMD1A TRPC1 LTBP1 MYCN METTL18 SLC25A40 NUP155
TRIM44 CAMK1D CLDN7 SNX25 SLC25A28 ZNF471 THADA ZSCAN25 DPH7 PTPN18 RIC8B TLK2 SMAD6 NFKBIB ARAP3 MIR1976 USP15 KIF16B TMCO1 HASPIN FUBP3 EPS8L1 WASHC2A LOC647979 TATDN1
SPRYD3 DCBLD2 ROCK1P1 ZNF252P PRR7 SIVA1 LOC144486 ZNF134 FUZ RPA1 CCDC34 KCTD14 ITGA2 USP28 SGMS1 EMC9 KLHDC9 LPAR1 C19orf47 PPP1R21 ELAC2 METTL13 CDC20 ZNF544 GPATCH2
TMED2 NBPF3 ACYP1 NECAP1 THAP12 ERMAP KLHDC8B SCARNA10 DCTN5 PAF1 P3H1 C16orf46 GK ZNF30 APOBEC3H MIR4657 TIPE1 AP5S1 ASGR2 SCAF11 IST1 TUBB2A RBMXL1 IL12RB2 RAB5B
MZT1 KAT8 WIPF2 SNORD44 STRBP MRPL11 LOC100268168 INTS14 NECTIN1 FRMD4B KIZ KIAA1586 MDN1 CCDC138 GAPDH SPAG9 CERS5 RASSF9 RNF25 DHRS1 LOC643339 TRAPPC2 ZNF740 ENY2 IFT70B
ZDHHC5 PRKCG CLCN7 AMMECR1L SLFN5 UBE2E2 TRIM41 THAP10 UGGT2 PRMT1 OSBPL7 PPP1R3G DEMA1 CD37 DNAH14 GGT7 KCND1 ZNF480 IL18 NAA38 RAPGEF3 IRF7 IFT56 ALKBH1 RSPH14
SCRIB H1-0 EEIG1 FAM216A MATCAP2 RRAGC BROX TBC1D9 MYO9B ZSCAN21 TSG101 CCDC85A MRPS24 LTF ZNF585A PRELID3A NDUFAF7 HEXA-AS1 FBXL6 GPALPP1 ARG2 TBC1D13 RMC1 TECPR2 SLC16A9
PDCD10 MCTS2 MAP1LC3B2 DYNC2H1 RAMAC MGMT GLRX5 DENND1C CENPL AZU1 EXOSC4 KMT2E ERCC2 ZNF41 TRAPPC4 ANKRD49 CERT1 HNRNPA1L2 POLR3GL LINC00954 MED14 METTL21A SPATA4 ADGB TMEM203
GALNTL6 PTRH1 PYGO2 PHLDA3 HSP90B1 FLJ40852 COPB1 NIM1K DPH3 HSPE1-MOB4 DNAJC18 GNAQ CAST FLVCR1 FAM86EP CDC26 YRDC BBLN METTL23 TASP1 POLR2J ZNF574 ATOSA TMEM179B AMN1
ZBTB20 PLCD3 LOC100128640 CARD8-AS1 FBXW7 MPI CASP9 NTSR1 MAGOHB STARD5 LIMA1 PDSS2 JAK2 HEYL FBXO32 SNX14 LOC253039 DCAF6 TSPYL3 GPT2 LOC100289495 VPS33A ENPP4 ZNF622 NEMP1
DOCK4 ADA PARVG ZFYVE21 RNF32 WHRN C17orf58 COXFA4 TGM2 MATN3 SMDT1 ANKMY2 MRPS7 SLC66A3 LOC730102 ZNF527 CARMIL1 PRKACB AIFM1 CYP39A1 PLEKHH2 WASHC2C SMIM13 MED28 NDUFA2
TTC21B FTL MAST4 SPATA24 ALKBH4 SLC25A32 ANAPC7 CDC20B HERC3 ZCCHC17 MIR450A1 LOC344595 KIAA0825 NOL3 CA12 APCDD1 TMEM255B NSDHL GPN1 SARS2 FAM107A LYRM7 KDF1 SPAG16 GUSBP5
ARSK LOC442421 TMED4 TEX264 AUP1 LOC440288 BSCL2 TOB2P1 PRKAA1 POLR2B OST4 CCNE2 FAM120B PCLO G3BP1 PSMG3-AS1 EFHC2 TSPAN15 SLC29A2 FAM90A1 RD3 TULP3 PMS2 ENTPD7 PUS7
SAMTOR ZBED3 MRPS31 ALAD KIF2C PCBD2 POLR2K ZNF540 CCT6B GTF2F1 MBD5 ITGB8 C15orf40 PLEKHF1 GADL1 MAST2 JADE2 MAP3K13 HMBOX1 VCF2 FBXO48 ARSA IL24 THAP7-AS1 WDR89
PHB2 SCN4B H2AC15 DNAJC28 CEACAM3 TP53TG1 WDR55 NTPCR SGO1 NSUN6 RBM38 RECQL NOP9 TCP11L2 RAP2C C1R AMZ2 APOL4 AAMP SPA17 MTERF4 RBKS URM1 ST8SIA5 WDR73
TRIM13 LOC728024 CCDC43 KRT10-AS1 GCSAML TGFBRAP1 TAF7 TUBA1C CAMK4 TNFRSF14 RELA PPP4R3B ZNF566 SCIMP WDR4 SOS2 HSD17B7P2 VTA1 HSPA12A OTULIN ICAM1 ATM GPR3 TAPBPL CAMKV
EFCAB10 RNF20 NUBPL SPAG8 RPL26 MIR4665 WDR49 ASH2L SPSB3 KANK3 FHAD1 ARHGAP5 ARHGAP24 RRAD SSBP3 TRADD RTN4IP1 METTL25 GTPBP4 CTDNEP1 STRA13 PLD1 TOX4 NDUFB9 SF3B5
HYKK ZNF620 IFT20 POLR2A CRTC1 MYO5A SIRAL1 SGO2 SNHG12 SKIC8 SMIM10L2A ZNF22-AS1 TCTN1 HCN3 BMPR1A INSR TPRA1 RYK PEX1 DCTN6 RNU11 EMC2 MEX3B PI4KA DPP7
ID3 PPFIBP2 ASB1 PSMA2 SLC9B1 RIDA TUFM RNF181 TOP1MT MATCAP1 TXK H4C8 ZNF582 TMEM39A AKAP13 MEAF6 SEMA3A RARS2 ZNF322 PIK3CA MTREX ACAT2 AFG3L2 EDEM2 DSTYK
SEC23A RAET1K PRRG4 NME6 WDPCP ZNF284 NMRAL2P TEX9 FANCI ENDOD1 LOC730091 TMEM150A TRPC2 CMC1 ZNF783 PRIM2 ANKRD16 RWDD4 ZNF48 HNRNPA1P10 ZNF510 C8orf82 PNISR GLT8D2 AIMP2
